Organism: Mus musculus
Source: Mouse Genome Informatics, Mammalian Phenotype annotations of single-gene genotypes

Genes whose perturbation gives this phenotype (1):
- Kitl (kit ligand): Kitl<Sl>/Kitl<Sl>

Phenotype: myelencephalic blebs
presence of blister-like structures formed on the posterior portion of the embryonic hindbrain that are usually filled with blood
Identifier: MP:0008857
Parent terms: is a abnormal hindbrain development
